Organism: Mus musculus
Source: Gene Ontology annotations
Aspect: biological process
Evidence codes: IMP mutant phenotype; ISO sequence orthology

Genes annotated directly (2):
- Fn3k (fructosamine 3 kinase): involved in, IMP PMID:16819943; IMP PMID:20009024
- Fn3krp (fructosamine 3 kinase related protein): involved in, ISO PMID:15137908

GO term: peptidyl-lysine deglycation
The removal of a sugar or dicarbonyl from a lysine residue of a glycated protein.
Identifier: GO:0036528
Parent terms: is a peptidyl-lysine modification; is a protein deglycation
